# ubiquitin-like protein ligase binding

Organism: Danio rerio
Source: Gene Ontology annotations
Aspect: molecular function
Evidence codes: IBA biological aspect of ancestor

Binding to a ubiquitin-like protein ligase, such as ubiquitin-ligase.

Genes annotated directly: enables, IBA (7):
ddrgk1, parp9, sumo1, sumo2a, sumo2b, sumo3a, sumo3b

Further genes annotated to more specific terms (20):
axin1, axin2, cacul1, cul2, cul3a, cul4a, cul4b, cul5a, cul5b, erlin1, erlin2, gabarapa, rhobtb3, spop, spopla, spoplb, traf3ip2b, ube2wa, ube2wb, ubox5

Identifier: GO:0044389
Synonyms: E3 protein ligase binding; small conjugating protein ligase binding
Parent terms: is a enzyme binding
Child terms with annotated genes: ubiquitin protein ligase binding (20)
